Organism: Homo sapiens
Source: Harmonizome dataset DisGeNET Gene-Disease Associations
Set type: disease
Association: gene-disease associations curated from genetic association studies
Measurement: genetic association by data aggregation from genome-wide association and other genetic association studies

Genes (80):
CD276 MET EGFR PPIA PTGS2 MYBL2 IDH1 CD44 NUDT21 TCF4 HPSE EMP3 ICMT CD274 H3-3A IL10 PDGFB H3-3B BCL6 SMG8 EBP CASP3 TLR2 GALNT7 ABCA2
AIM2 PROM1 FLT1 ISM1 GFAP ATXN1L GABRD SH3GL1 BRAF MYC STAT3 CCNO CD24 ROS1 FOXM1 KIF4A ECT2 BAD ATXN1 ASL YEATS4 CHEK1 MT-CO2 VEGFA IRX1
KDR KIF9 RAB27B FTL YAP1 TP53 CDK2 VAV3 SERPINF1 DUSP5 MYCBP TCF7L2 MGMT FUT4 TRIM11 AKT1 NFKB1 MAPT AR SOX10 MAP2K7 POU3F3 NF1 PDE4C IDH2
NES CDKN2A BHLHE41 PVR CLDN5

Gene list: Low Grade Glioma
Link: https://www.disgenet.org/browser/0/1/0/C1997217
